Gene list: Ciprofloxacin
Species: Homo sapiens
Database: Enrichr library IDG Drug Targets 2022
Set type: protein targets of a drug or compound
Resource: https://drugcentral.org/

Genes (19):
- GABRB3 (gamma-aminobutyric acid type A receptor subunit beta3)
- GABRA6 (gamma-aminobutyric acid type A receptor subunit alpha6)
- GABRA2 (gamma-aminobutyric acid type A receptor subunit alpha2)
- GABRP (gamma-aminobutyric acid type A receptor subunit pi)
- GABRA5 (gamma-aminobutyric acid type A receptor subunit alpha5)
- GABRG2 (gamma-aminobutyric acid type A receptor subunit gamma2)
- GABRA3 (gamma-aminobutyric acid type A receptor subunit alpha3)
- GABRA1 (gamma-aminobutyric acid type A receptor subunit alpha1)
- GABRG3 (gamma-aminobutyric acid type A receptor subunit gamma3)
- GABRB1 (gamma-aminobutyric acid type A receptor subunit beta1)
- GABRE (gamma-aminobutyric acid type A receptor subunit epsilon)
- HRH3 (histamine receptor H3)
- GABRQ (gamma-aminobutyric acid type A receptor subunit theta)
- GABRG1 (gamma-aminobutyric acid type A receptor subunit gamma1)
- GABRA4 (gamma-aminobutyric acid type A receptor subunit alpha4)
- GABRB2 (gamma-aminobutyric acid type A receptor subunit beta2)
- TOP2A (DNA topoisomerase II alpha)
- GABRD (gamma-aminobutyric acid type A receptor subunit delta)
- TOP2B (DNA topoisomerase II beta)
